Organism: Mus musculus
Source: Rat Genome Database disease ontology annotations
Evidence codes: IAGP association of genotype and phenotype; IEP expression pattern; IMP mutant phenotype; ISO sequence orthology

Genes annotated directly (28):
- Ace (angiotensin I converting enzyme): ISO PMID:20229187; ISO PMID:20798958
- Akt1 (Akt serine/threonine kinase 1): ISO PMID:24498161
- Aqp1 (aquaporin 1): ISO from CTD PMID:18988797; ISO PMID:18988797
- C3 (complement component 3): IEP PMID:17960140; ISO PMID:17960140
- Cd14 (CD14 antigen): ISO PMID:20555320 | severity, IEP PMID:20555320
- Cdc25a (cell division cycle 25A): IEP PMID:22155366; ISO PMID:22155366 | treatment, ISO PMID:22155366
- Cftr (CF transmembrane conductance regulator): ISO from CTD PMID:18988797; ISO PMID:18988797
- Cyp4a10 (cytochrome P450, family 4, subfamily a, polypeptide 10): ISO PMID:19129252
- Cyp4a12b (cytochrome P450, family 4, subfamily a, polypeptide 12B): ISO PMID:19129252
- Cyp4a14 (cytochrome P450, family 4, subfamily a, polypeptide 14): ISO PMID:19129252
- Cys1 (cystin 1): IAGP from MouseDO; IAGP PMID:11854326; ISO from ClinVar PMID:25741868
- Dync2h1 (dynein cytoplasmic 2 heavy chain 1): ISO from ClinVar PMID:16199547
- Dzip1l (DAZ interacting protein 1-like): IAGP from MouseDO; ISO from CTD PMID:28530676
- Egfr (epidermal growth factor receptor): ISO from CTD PMID:9486961
- Eln (elastin): ISO PMID:21478483
- Gpbar1 (G protein-coupled bile acid receptor 1): ISO PMID:28543567
- Ift88 (intraflagellar transport 88): IAGP from MouseDO; ISO from CTD PMID:8191288
- Mtor (mechanistic target of rapamycin kinase): ISO PMID:24498161
- Myc (Myc proto-oncogene, bHLH transcription factor): IEP PMID:3479800
- Nphp3 (nephronophthisis 3 (adolescent)): ISO from CTD PMID:12089381
- Panx1 (pannexin 1): ISO PMID:31630543
- Pik3ca (phosphatidylinositol-4,5-bisphosphate 3-kinase catalytic subunit alpha): ISO PMID:24498161
- Pkd1 (polycystin 1, transient receptor potential channel interacting): IAGP from MouseDO; ISO from ClinVar PMID:10854095
- Pkd2 (polycystin 2, transient receptor potential cation channel): ISO from ClinVar PMID:25741868
- Pkhd1: IAGP from MouseDO; IMP PMID:17519956; ISO from ClinVar PMID:1189128; 4 more | severity, ISO PMID:12874454 | susceptibility, ISO PMID:11919560
- Slc4a2 (solute carrier family 4 (anion exchanger), member 2): ISO from CTD PMID:18988797; ISO PMID:18988797
- Src (src proto-oncogene, non-receptor tyrosine kinase): ISO from CTD PMID:18385429
- Tmem67 (transmembrane protein 67): ISO PMID:11095650; ISO PMID:15052665; ISO PMID:30705305

Genes annotated directly: IAGP from MouseDO (6):
- Arl3 (ADP-ribosylation factor-like 3)
- Bicc1 (BicC family RNA binding protein 1)
- Nek1 (NIMA (never in mitosis gene a)-related expressed kinase 1)
- Nek8 (NIMA (never in mitosis gene a)-related expressed kinase 8)
- Sclt1 (sodium channel and clathrin linker 1)
- Tsc1 (TSC complex subunit 1)

Further genes annotated to more specific terms (3):
Shoc2, Alg9, Pot1a

Disease: autosomal recessive polycystic kidney disease
A polycystic kidney disease characterized by the presence of multiple cysts located in the kidney resulting from ciliopathy that disrupts the function of primary cilium, inherited in an autosomal recessive fashion.
Identifier: DOID:0110861
Synonyms: AR-PKD; ARPKD; autosomal recessive polycystic kidney; polycystic kidney disease, infantile, type I
Parent terms: is a autosomal recessive disease; is a polycystic kidney disease
Child terms with annotated genes: polycystic kidney disease 4 (5); polycystic kidney disease 5 (1); Gillessen-Kaesbach-Nishimura Dysplasia (1)
